Organism: Homo sapiens
Source: DISEASES (Jensen lab), knowledge channel; confidence from 1 to 5

Genes annotated directly (2):
- EIF2AK4 (eukaryotic translation initiation factor 2 alpha kinase 4): confidence 5, MedlinePlus
- BMPR2 (bone morphogenetic protein receptor type 2): confidence 5, MedlinePlus

Further genes annotated to more specific terms (8):
CAV1, ENG, KCNA5, CBLN2, KCNK3, BMPR1B, ACVRL1, SMAD9

Term: pulmonary hypertension
A hypertension characterized by an increase of blood pressure in the pulmonary artery, pulmonary vein or pulmonary capillaries.
Identifier: DOID:6432
Synonyms: PHT
Parent terms: is a hypertension; is a lung disease
Child terms with annotated genes: primary pulmonary hypertension (10); pulmonary venoocclusive disease (2)
